# Heartburn

Organism: Homo sapiens
Source: Enrichr library DisGeNET
Set type: genes associated with a disease
Resource: https://www.disgenet.org

Genes (161):
MLXIPL, SFTPA2, NTNG1, HNRNPH2, UBA5, SLC6A3, ASPA, VEGFC, SSR4, FMR1, LAMA2, COL5A2, LTBP4, CDKL5, GABRD, CAV1, DSP, IRF5, CHAMP1, SETD5, DDC, HLA-DRB1, F2RL1, FAM13A, CPLX1,
SEMA3E, WNK1, KLHL7, HDAC8, AFF4, TFAP2A, ATP7A, ELP1, RTEL1, MID1, NIPBL, PAH, SKI, VEGFA, AMER1, RNF125, ELN, MCEE, NALCN, TCF4, PIGN, PIK3CD, IQSEC2, SMC1A, GABBR2,
PYCR1, FLII, PARN, STN1, CLN3, GLRB, NEXMIF, RAI1, EBF3, KIAA0319L, CTBP1, ABCA3, RERE, NSD2, ARNT2, ADAMTS2, CYP2C19, CCR6, RHBDF2, RET, EXT2, BTN1A1, CCN1, SFTPC, LBR,
ACAN, COL1A1, SLC6A5, CBLIF, SMG9, TRPV1, TERC, KCNAB2, TECPR2, SHANK3, PIEZO1, MEIS2, SNRPB, TSPYL1, ASCL1, SLC9A6, MECP2, KIF1A, COL5A1, PIK3CA, ZEB1, SCN9A, KMT2A, ASXL1, RETREG1,
FOXG1, SAMD9, WASHC1, HRAS, FLCN, HIVEP2, DPP9, MUC5B, SHROOM4, TERT, COL13A1, PRDM16, ORC4, ATF4, PPM1D, STXBP1, BRAF, ORC6, ORC1, NPHS1, PIK3CG, DEAF1, SLC46A1, MAP3K7, MAPK8,
CA9, EFNB2, SMC3, TRMT10C, ATRX, POGZ, GABRA6, ATP11A, ALDH18A1, WASH6P, RAD21, CDC6, POLG, SALL1, MIR652, RRM2B, PHOX2B, MYMK, DHCR7, TYMP, FGFRL1, RPL10, DDOST, COL1A2, GPHN,
MKS1, FBXL4, FLNA, CCN2, SFTPA1, LAT2, CHD7, GLRA1, PIK3CB, NRXN1, LETM1
